Organism: Homo sapiens
Source: Enrichr library BioPlex 2017
Set type: proteins that physically interact with the named protein or belong to its complex
Resource: http://bioplex.hms.harvard.edu/

Genes (17):
- CHRM4 (cholinergic receptor muscarinic 4)
- GLMP (glycosylated lysosomal membrane protein)
- GNAI2 (G protein subunit alpha i2)
- SPACA1 (sperm acrosome associated 1)
- SLC15A1 (solute carrier family 15 member 1)
- VIPR2 (vasoactive intestinal peptide receptor 2)
- P2RX5 (purinergic receptor P2X 5)
- GRPR (gastrin releasing peptide receptor)
- LYPD4 (LY6/PLAUR domain containing 4)
- PLAUR (plasminogen activator, urokinase receptor)
- FAM131B (family with sequence similarity 131 member B)
- C5AR2 (complement C5a receptor 2)
- IL13RA2 (interleukin 13 receptor subunit alpha 2)
- APLNR (apelin receptor)
- NPY2R (neuropeptide Y receptor Y2)
- SLC18A1 (solute carrier family 18 member A1)
- OPRM1 (opioid receptor mu 1)

Gene list: ADCK1
